Gene list: PMC9301135-DataSheet1.xlsx-down Genes After TF pertrubatio-Unnamed 8
Species: Homo sapiens
Database: Enrichr library Rummagene signatures
Study: PMC9301135
Set type: gene sets mined from supplementary tables of open-access papers
Resource: https://rummagene.com/

Labelled down (269):
DNAJC5G, MRAP2, TTC28, NHLRC2, PRXL2A, SHLD2, IRAK1BP1, ZC3H12C, NTMT2, LRP12, SLC5A12, RRAGD, JAK2, ZCCHC12, TACSTD2, IL1B, RNASE1, MBL2, USP16, HENMT1, EN2, HNF1A, TNNC2, EDAR, SDR16C5,
ADORA2B, HPX, PPM1J, REG1A, SREK1, NDUFV3, DHRS1, FRAS1, CR2, SPAM1, PDCD6, SLC38A12, ACE, CYP27B1, FREM1, CXCL17, AKR1C4, KLHL41, FGB, ACE2, TRMT9B, UBE2G1, OTOP3, LYPD3, CWC25,
ZNRF3, ALPI, AKR1C1, MRC2, NUP85, CCL24, TAGLN3, ARSG, TAFA3, METTL3, HASPIN, RIN3, GAB2, TLX3, SIDT1, COQ7, GTF2A1, ASGR1, PCNX3, NXF3, ZDHHC18, PCDHGC4, TEX15, MTDH, SEC24B,
POMT1, MS4A10, COG3, TAF6L, MSMB, NCAPD3, CYP2B6, TMPRSS15, DKK4, FTL, RPS6KC1, AIFM1, TRIM67, FAM162A, MPO, RIPPLY2, ITGA7, LZIC, ACOT8, BBOX1, SLC4A7, PTGS2, TECTB, CREB3L2, EN1,
KIF27, CDC42EP2, EXOC3, GC, EMX2, CCK, FAM47E, ZFP42, ADH4, IL33, URM1, TMIE, PAPLN, GPR151, POU5F2, NAGLU, CALB2, CES1P1, HEMGN, ANKMY2, SLC27A2, KIF2C, REG1B, HSD17B6, ALB,
GAB4, AZGP1, MTARC1, TRAM1L1, GPX5, PNKP, NYNRIN, RNPC3, SLC25A45, ENPP3, CYP1A2, IRS2, VWCE, SPHK1, TET3, SLC35G1, SPATA1, COG6, GNA14, SLC7A8, JMJD6, CA1, BCL7C, PALM2AKAP2, ASIC3,
GAST, PRKAG3, EI24, POLR3H, MLEC, SMC3, CYP11B2, PRORP, GMIP, LRRC36, CASP6, AATF, TMTC3, GRM8, AHSG, SLC37A2, GPR37, CLIC3, CNPY1, PCGF2, PLPBP, TGFBR2, EFR3B, IL17B, ALPP,
SERINC5, ZNF541, G2E3, DNASE1, SPAG7, AKR1C3, PRODH2, ATOSB, AK4P3, DDX52, ETV6, CYP11B1, ARCN1, DNAJC9, DNAJC14, LCT, SLC16A9, BBOF1, LOXL3, LECT2, SLC46A1, LHX1, ZNF358, ALPG, CD109,
AKR1C2, FAM111A, FHOD3, FURIN, SNRPB2, NOG, TMEM74, ANKRD26, NAV1, FGG, SLC6A3, CSNK1G3, CFAP20, CPA2, CATSPERZ, ANGPTL7, CYP1A1, RBMS1, HSPA2, HVCN1, BRINP2, CD36, AMMECR1, ADIPOR1, CSF2,
PIH1D2, ZNF880, P2RX1, FBLN1, IL2, CROCC, CPNE5, GPR155, TMEM50A, GPD2, ANO8, ACSM5, CCNY, EGFL6, SIAH2, SASS6, TSPAN9, STARD10, SLC36A1, TMEM201, C1R, PEX14, RNF220, AK4, DTD2,
NT5DC1, PTGES3, INO80C, POLDIP2, ODAD1, ZBTB11, HAAO, FAM47E-STBD1, NCAM1, ZCCHC18, SLC23A1, NEUROG2, NID2, CNTN5, CCNB3, ELP6, CEP250, CES1, PA2G4
